Organism: Homo sapiens
Source: Enrichr library PheWeb 2019
Set type: genes mapped to variants associated with a trait
Resource: http://pheweb.sph.umich.edu/

Genes (25):
B3GNT2, CD72, CLCN6, EPHB1, EPHX2, FBXL4, GRB10, HDX, ITGA1, KCNMB3, NRDC, NRIP1, OR5AU1, PDZRN3, PIK3CA, PROKR2, RAB3B, RAPGEF5, RPL37A, SAMD3, SEC23IP, SMARCAL1, TENM2, TTLL12, ZNF816

Gene set: Diseases of the jaws
